Organism: Xenopus laevis
Source: Xenbase phenotype annotations

Genes whose perturbation gives this phenotype (4):
- serpine2.S (serpin peptidase inhibitor, clade E (nexin, plasminogen activator inhibitor type 1), member 2 S homeolog): morpholino injection PMID:38634469
- serpine2.L (serpin peptidase inhibitor, clade E (nexin, plasminogen activator inhibitor type 1), member 2 L homeolog): morpholino injection PMID:38634469
- htra1.S (htra serine peptidase 1 S homeolog): mRNA injection PMID:38634469
- htra1.L (htra serine peptidase 1 L homeolog): mRNA injection PMID:38634469

Phenotype: decreased size of the palatoquadrate
An abnormal reduction in the size of the palatoquadrate.
Identifier: XPO:0128566
Synonyms: abnormally small palatoquadrate
